# folic acid

Organism: Homo sapiens
Source: DSigDB
Evidence: approved drug, PubChem bioassay activity

Targets (4):
- ESR1 (estrogen receptor 1): Potency 21.1317 uM
- FOLR1 (folate receptor alpha)
- FOLR2 (folate receptor beta)
- NR0B1 (nuclear receptor subfamily 0 group B member 1)
